Relations of Homo sapiens PIK3IP1 in curated interaction databases, through Pathway Commons

PIK3IP1 interacts with DDB2 (BioGRID) [PMID 33961781]; EPHA7 (BioGRID) [PMID 33961781]; FAM114A2 (BioGRID) [PMID 33961781]; GOLGB1 (BioGRID) [PMID 33961781]; IPO7 (BioGRID) [PMID 33961781]; MAGEA11 (IntAct/BioGRID) [PMID 32296183]; MFSD11 (IntAct/BioGRID) [PMID 32296183]; PODXL (BioGRID) [PMID 33961781]; POTEF (BioGRID) [PMID 33961781]; RBM24 (BioGRID) [PMID 33961781]; SAAL1 (BioGRID) [PMID 33961781]; SLC35A1 (IntAct/BioGRID) [PMID 32296183]; SLC38A2 (BioGRID) [PMID 33961781]; SLC44A1 (BioGRID) [PMID 33961781]; SRPRA (BioGRID) [PMID 33961781]; TFRC (BioGRID) [PMID 33961781]; TMEM218 (IntAct/BioGRID) [PMID 32296183]; UBQLN1 (IntAct/BioGRID) [PMID 25416956]; UBQLN2 (IntAct/BioGRID) [PMID 32296183]; UPK1B (IntAct/BioGRID) [PMID 32296183].